GO term: histone H3K27 dimethyltransferase activity
Species: Macaca mulatta
Database: Gene Ontology annotations
Description: Catalysis of the reaction: L-lysyl27-[histone H3] + 2 S-adenosyl-L-methionine = 2 H+ + N6,N6-dimethyl-L-lysyl27-[histone H3] + 2 S-adenosyl-L-homocysteine. This reaction is the successive addition of two methyl groups to the unmethylated lysine residue at position 27 of histone H3, producing histone H3K27me2.
Identifier: GO:0140952
Synonyms: histone H3-K27 dimethylase activity; histone H3K27 dimethylase activity; histone H3K27 mono/dimethylase activity; histone lysine N-dimethyltransferase activity (H3-K27 specific)
Parent terms: is a histone H3K27 methyltransferase activity
Aspect: molecular function
Evidence codes: IEA electronic annotation

Genes annotated directly (1):
- NSD3 (nuclear receptor binding SET domain protein 3): enables, IEA
